Gene set: EP300_MCF-7_hg19_2
Species: Homo sapiens
Database: Harmonizome dataset ENCODE Transcription Factor Binding Site Profiles
Set type: transcription factor binding site profile
Association: gene-transcription factor binding site profile associations by binding of transcription factor near transcription start site of gene in cell line
Measurement: transcription factor DNA-binding by ChIP-seq

Genes (321):
ABCC11, ADAM8, ADARB1, ADGRF4, ADGRG6, AFAP1, AGR3, AHCY, AKAP1, ALDOA, AMOTL2, ANKRD1, ANKRD13A, ANKRD2, ANXA3, ANXA9, BATF, BCL3, BCL9L, BHLHE40, BNC1, BSG, BTG1, C1QTNF6, C5AR2,
CA12, CAMK2G, CAP2, CASKIN2, CCDC159, CCN5, CCND1, CCNP, CD55, CDS1, CERS4, CFAP206, CFAP45, CFAP74, CHPT1, CIB3, CITED2, CLDN24, CLDN4, COQ8B, COX6C, CRKL, CRNDE, CST6, CTNNA1,
CTNS, CUEDC1, CYP4Z2P, CYSRT1, DCAF4, DCUN1D3, DDIT4, DET1, DKFZP434J0226, DMPK, DNAJC5B, DNMBP, DOK7, DSCAM-AS1, DUSP2, ECH1, EHD1, EOLA2, EPN3, EPS8, ERLN, ESR1, ESRP1, ESRP2, F7,
FBP1, FKBP4, FMN1, FMO9P, FOXA1, FOXN1, FRA10AC1, FREM2, FRS2, FSTL3, GCOM1, GLG1, GNB2, GOLGA7B, GPRC5A, GREB1, GRHL1, GRHL2, GSTP1, GTSF1L, GUCA2A, GUCA2B, H2AC6, H2BC4, H4C2,
H4C4, H4C5, H4C8, HES1, HMGA1P7, HNRNPA0, HSPB1, HYPK, IER3, IKBKG, IL1RN, IL20, IL24, ISG20, ITGA2, ITGB2, ITGB4, ITPKC, KANSL3, KAT6A, KCNG3, KCNJ13, KCNK15, KCNK6, KDM4B,
KEAP1, KLF10, KLF6, KRT13, KRT80, KRTAP3-1, LINC00111, LINC00862, LINC01558, LINC01588, LOC100128361, LOC100129055, LOC100130264, LOC100130880, LOC100132356, LOC100288748, LOC100505795, LOC285629, LOC374443, LOC647323, LOC90246, LOXL4, LSMEM1, LSR, LY6E,
LY6E-DT, LYRM1, MACC1, MACROD1, MALAT1, MARCHF10, MAT1A, MBOAT1, MCM4, ME3, MGP, MICOS10, MICOS10-NBL1, MIR1251, MIR1538, MIR23A, MIR23AHG, MIR24-2, MIR27A, MIR3122, MIR3150A, MIR3150B, MIR326, MIR3935, MIR3936HG,
MIR4328, MIR4429, MIR4469, MIR4472-2, MIR4492, MIR4505, MIR4513, MIR4530, MIR4648, MIR4669, MIR4698, MIR4729, MIR4761, MISP, MOB4, MPST, MS4A7, MSMB, MYL12A, MYZAP, NAB2, NACA4P, NCCRP1, NEAT1, NFAT5,
NFE2L2, NFKBIA, NFYB, NOP14-AS1, NR0B2, NR2F2, NT5DC3, OGA, OVOL2, P2RX7, PA2G4P4, PADI3, PCED1B, PDS5A, PDZK1, PIGP, PIK3R3, PLAC1, PLXNB2, POLG, POLR1G, POLR2A, PPP1R13L, PRECSIT, PRELID1,
PRKDC, PRR14L, PRR15, PRR15L, PRSS22, PRSS27, PRSS41, PTH1R, PTPRE, RAB11B, RAB24, RARG, RBBP8NL, RBL2, RBM43, RCC2, RHOD, RNF223, RNF224, ROPN1B, RPL29, S100A10, S100A2, SACK1A, SCGB1D2,
SECISBP2L, SEMA3B, SEMA3C, SEPTIN9, SERINC4, SERPINA1, SERPINA3, SH3GLB2, SHPK, SIGLEC5, SLC22A5, SLC25A24, SLC37A3, SLC45A4, SLITRK6, SNAR-E, SNORA11B, SPTSSB, SRI, SSBP2, SSR4P1, STAT1, STAT3, STC2, SULT2B1,
SYP, SYT12, SYT8, SYTL5, TACSTD2, TANK, TBC1D9, TBL1X, TCIRG1, TDRD9, TFAP2C, TFF1, TFF3, TIPARP, TIPARP-AS1, TJP1, TJP2, TLE3, TM4SF4, TMEM105, TMEM205, TMPRSS11F, TMPRSS13, TMPRSS4, TNFSF15,
TPD52L1, TPM3, TRAF4, TRIB1, TRIQK, TST, TTC3, TTC39C, UNC13D, USPL1, VANGL2, VPS26C, WDR74, WWP1, ZBTB4, ZBTB7B, ZFPM1, ZNF185, ZNF341, ZNF703, ZNRF1
